Gene set: Pancreatic cancer
Species: Homo sapiens
Database: Enrichr library Rare Diseases GeneRIF ARCHS4 Predictions
Set type: genes associated with a disease
Resource: https://www.ncbi.nlm.nih.gov/gene/about-generif

Genes (200):
ABCC1, ABL1, ACIN1, ACTN1, ACTN4, ADAM15, ADAM9, AKT1, AKT1S1, ANKRD52, ANLN, AP3D1, APH1A, ARHGEF11, ATP13A3, ATXN2L, ATXN7L3, B4GALT5, BAG6, BCL9L, BLTP2, CALR, CANX, CAPN2, CAPNS1,
CARM1, CCAR2, CDC42BPB, CENPB, CERS2, CHMP4B, CHPF2, CLIC4, CLTC, CLUH, CMTR1, CNOT1, CNOT12, CRTAP, CTNNA1, CYFIP1, DHX38, DLST, DNM2, EIF3B, EIF4G1, EIF4H, ERF, ESYT2, ETF1,
FAM120A, FAM168B, FLII, FLNA, FLNB, GALNT2, GANAB, GATAD2A, GCN1, GNB1, GNB2, GNG12, GPR107, HDGF, HDLBP, HIRA, HMGXB3, HNRNPL, HNRNPUL1, HNRNPUL2-BSCL2, HUWE1, HYOU1, ICMT, IGF2R, INCENP,
INF2, INPPL1, INTS1, IPO7, IRAK1, ISY1-RAB43, ITGB1, ITPR3, KDM5C, KHSRP, KIFC1, KIRREL1, KPNB1, LAMC1, LAMP1, LARP1, LASP1, LMNA, LMNB1, LMNB2, LRRC59, MAFG, MAPKAP1, MAPKAPK2, MGAT4B,
MINK1, MLEC, MMP14, MOGS, MPRIP, MYH9, MYO1C, MYO1E, MYOF, NACC1, NCAPD2, NCOR2, NDST1, NELFB, NFE2L1, NIBAN2, NOMO1, NOP9, NOTCH2, NPLOC4, NUCB1, OSMR, P4HB, PACSIN2, PCNX3,
PES1, PHRF1, PICALM, PIEZO1, PIP5K1A, PKM, PLCB3, PLXNB2, POFUT1, PRKCSH, PRPF19, PRPF8, PRRC2A, PSMD3, PTBP1, PTPA, PTPN11, PVR, PXN, RAB35, RAD23B, RANGAP1, RPS6KA4, RRBP1, SBNO2,
SCAF1, SCRIB, SDF4, SEC16A, SEC61A1, SENP3, SEPTIN9, SHC1, SLC39A7, SLC4A2, SLC7A1, SMG5, SND1, SNX33, SNX9, SRXN1, SSRP1, SUPT6H, SURF4, SZRD1, TAF15, TAOK2, TLN1, TM9SF3, TMEM63B,
TPD52L2, TPM4, TPX2, TRAF7, TRAPPC10, TRIM25, TRIM28, TRIO, TRIP10, TRIP12, TRRAP, U2AF2, UBE2Z, UBE3C, UBP1, UBR4, UPF1, VARS1, VCP, WDR1, YBX1, YKT6, ZC3H7B, ZDHHC5, ZFP91
